# DNA topoisomerase III-beta-TDRD3 complex

Organism: Caenorhabditis elegans
Source: Gene Ontology annotations
Aspect: cellular component
Evidence codes: IBA biological aspect of ancestor

A protein complex that has DNA topoisomerase type I and RNA topoisomerase activities.

Genes annotated directly (1):
- tdrd-3 (Survival of motor neuron-related-splicing factor 30;Tudor domain-containing protein): part of, IBA

Identifier: GO:0140225
Synonyms: Top3-beta-TDRD3 complex
Parent terms: is a protein-containing complex
